ARGFX human tf ARCHS4 coexpression
Homo sapiens, Enrichr library ARCHS4 TFs Coexp

Set type: genes whose expression correlates most with the named gene across public RNA-seq samples
Resource: http://amp.pharm.mssm.edu/archs4

Genes (299):
AACS, ABCC6P1, ABCF2, AC004813.1, AC005682.6, AC008810.1, AC009022.1, AC009060.1, AC012512.1, AC017081.1, AC017081.3, AC019109.1, AC026248.1, AC073333.1, AC078899.3, AC109486.1, AC133551.1, AC136612.1, AC226119.4, ACTL8, AF111168.1, AL022067.1, AL135745.1, AL136097.1, ALG1L15P,
ALPG, AMD1, ARGFXP1, ARL4D, ATG3, ATG5, ATP1B3P1, ATP5PBP7, AURKC, B3GNT7, BAK1, BECN2, BIK, BLCAP, BRDT, BTN1A1, BZW1P2, C12orf43, C1DP2, C2CD3, CCDC178, CCNA1, CCNB1, CCNE1, CCNQ,
CDC5L, CDIPT, CDR2, CENPA, CFAP58, CLP1, COA5, CPEB1, CRELD2, CTB-25J19.1, CTC1, CXorf49, CXorf49B, DACT3, DLEU7, DMRTB1, DNAJC15, DPP9, DPPA2, DPPA3, DPPA3P2, DPPA5, DPRX, DUSP18, DUXA,
DUXB, EEF1A1P6, EFNA4, EID3, ELOBP2, ELOF1, EOLA2, ESS2, FAM151A, FAM162B, FBXO5, FCGR2A, FMR1NB, FOXR1, FRAT2, GATA6, GDF9, GEMIN8P4, GFOD1, GGA1, GINS3, GIP, GPATCH3, GPATCH4, GTF2F2,
H1-7, HDGFL1, HES7, HHLA2, HNRNPCL1, HNRNPCL2, HNRNPCL3, HNRNPCL4, HSF2BP, HSPB9, HYLS1, IL17B, KCNMB4, KHDC1, KHDC1L, KHDC3L, KLF17, LARP1B, LEUTX, LYAR, LYPD4, MAGEA12, MAGEA2, MAGEA6, MAJIN,
MAPRE1, MBD3L2, MBD3L3, MED26, MED6, MEIKIN, METTL21A, MFAP1, MFSD2A, MKRN4P, MSRA, MT-ND1, MTCO1P42, MTRNR2L3, NAA11, NAALADL2, NANOGNB, NDUFS7, NIP7, NOC2LP2, NOL9, NRBF2, NUBPL, NUFIP1, OOSP2,
ORC6, OVOL2, PABPN1L, PCDHGA1, PDCL3, PKD1L3, PLCD4, POLR1G, POLR3A, PQBP1, PRAMEF1, PRAMEF11, PRAMEF12, PRAMEF14, PRAMEF15, PRAMEF17, PRAMEF18, PRAMEF19, PRAMEF20, PRAMEF22, PRAMEF25, PRAMEF26, PRAMEF27, PRAMEF4, PRAMEF5,
PRAMEF6, PRAMEF8, PRAMEF9, PRSS58, PSORS1C2, PSPC1, PTGR3, RBMY1A1, RBMY1J, RBP7, RFPL4A, RFPL4AL1, RFPL4B, RHEBL1, RHOXF2, RHOXF2B, RNF113A, RNF125, RP11-1137G4.4, RP11-1217F2.22, RP11-154D6.2, RP11-20I20.1, RP11-24B13.2, RP11-257K9.8, RP11-265D19.6,
RP11-341D18.2, RP11-347H15.5, RP11-402P6.12, RP11-402P6.15, RP11-409C19.2, RP11-432M8.17, RP11-544M22.13, RP11-554D14.4, RP11-561N12.2, RP11-88I21.1, RP3-454G6.2, RP5-928E24.4, RPF1, RPL7L1, RPS13, RPSAP36, RRM2, RSPH10B, RTP3, S1PR3, SAMD13, SCAND3, SERTAD1, SERTAD3, SIAH1,
SLC24A4, SLC35E4, SLC4A8, SLC6A5, SNAI1, SNAI1P1, SNAPC2, SOAT2, SOX15, SPATA2, SPMIP9, SSX2, SSX2B, SSX4, SSX4B, SSX6P, SUMO2P6, TAFA3, TAS1R1, TBPL1, TCF24, TEX13D, TEX19, TGS1, THAP11,
TIMM8A, TMEM92, TOPAZ1, TOR1B, TP53TG3D, TPRX1, TPRX2, TPTE, TRIM43, TRIM51BP, TRIM53AP, TRIM60, TRIM61, TRIM75, TSPYL6, UBE2C, UNC13C, UQCC4, USP7, VN2R19P, WDR31, WDR45, YPEL2, YRDC, YY1,
ZAR1, ZIM3, ZNF280A, ZNF296, ZNF394, ZNF479, ZNF534, ZNF581, ZNF597, ZNF668, ZNF679, ZNF705D, ZNF705G, ZNF716, ZNF723, ZNF728, ZNF735, ZNF736P9Y, ZNF75A, ZP4, ZSCAN4, ZSCAN5A, ZSCAN5B, ZSCAN5C
